microRNA set: cell proliferation in bone marrow
Species: Homo sapiens
Database: miEAA, miRPathDB GO Biological process mature

microRNAs (2):
- hsa-miR-145-5p
- hsa-miR-19b-1-5p
